microRNA set: GGUCGCC
Species: Gallus gallus
Database: miEAA, miRBase Seed family mature

microRNAs (1):
gga-miR-12267-3p
